Set: JAK2
Species: Homo sapiens
Database: Harmonizome dataset KEA Substrates of Kinases
Description: Janus kinase 2. This gene product is a protein tyrosine kinase involved in a specific subset of cytokine receptor signaling pathways. It has been found to be constituitively associated with the prolactin receptor and is required for responses to gamma interferon. Mice that do not express an active protein for this gene exhibit embryonic lethality associated with the absence of definitive erythropoiesis. [provided by RefSeq, Jul 2008] (NCBI Entrez Gene Database, 3717)
Link: http://www.ncbi.nlm.nih.gov/gene/3717
Set type: kinase
Association: substrate-kinase associations from low-throughput or high-throughput phosphoproteomics data
Measurement: association by data aggregation

Genes (38):
- PRLR (prolactin receptor)
- GAB2 (GRB2 associated binding protein 2)
- MAP3K5 (mitogen-activated protein kinase kinase kinase 5)
- CTLA4 (cytotoxic T-lymphocyte associated protein 4)
- SH2B1 (SH2B adaptor protein 1)
- ARHGEF1 (Rho guanine nucleotide exchange factor 1)
- H3C1 (H3 clustered histone 1)
- FES (FES proto-oncogene, tyrosine kinase)
- PAK1 (p21 (RAC1) activated kinase 1)
- FYN (FYN proto-oncogene, Src family tyrosine kinase)
- JAK2 (Janus kinase 2)
- EPOR (erythropoietin receptor)
- SOCS3 (suppressor of cytokine signaling 3)
- GHR (growth hormone receptor)
- ADRB2 (adrenoceptor beta 2)
- GTF2I (general transcription factor IIi)
- CSF2RB (colony stimulating factor 2 receptor subunit beta)
- PTPN11 (protein tyrosine phosphatase non-receptor type 11)
- IL6ST (interleukin 6 cytokine family signal transducer)
- RAF1 (Raf-1 proto-oncogene, serine/threonine kinase)
- MAPK1 (mitogen-activated protein kinase 1)
- STAP2 (signal transducing adaptor family member 2)
- MAPK3 (mitogen-activated protein kinase 3)
- GRB2 (growth factor receptor bound protein 2)
- EGFR (epidermal growth factor receptor)
- STAT1 (signal transducer and activator of transcription 1)
- STAT5B (signal transducer and activator of transcription 5B)
- CDKN1B (cyclin dependent kinase inhibitor 1B)
- PRMT5 (protein arginine methyltransferase 5)
- STAT3 (signal transducer and activator of transcription 3)
- CCR2 (C-C motif chemokine receptor 2)
- PDK1 (pyruvate dehydrogenase kinase 1)
- SH3KBP1 (SH3 domain containing kinase binding protein 1)
- STAT5A (signal transducer and activator of transcription 5A)
- EZH2 (enhancer of zeste 2 polycomb repressive complex 2 subunit)
- SYP (synaptophysin)
- IFNGR1 (interferon gamma receptor 1)
- SIRPA (signal regulatory protein alpha)
